Organism: Sus scrofa
Source: Gene Ontology annotations
Aspect: cellular component
Evidence codes: IBA biological aspect of ancestor; IEA electronic annotation

Genes annotated directly (3):
- INSIG1 (insulin induced gene 1): part of, IBA; IEA
- INSIG2 (insulin induced gene 2): part of, IBA; IEA
- SREBF2 (sterol regulatory element binding transcription factor 2): part of, IEA

GO term: SREBP-SCAP-Insig complex
A protein complex formed by the association of sterol regulatory element binding protein (SREBP), SREBP-cleavage-activating protein (SCAP), and an Insig protein (Insig-1 or Insig-2) in the ER membrane.
Identifier: GO:0032937
Parent terms: is a membrane protein complex; is a endoplasmic reticulum protein-containing complex; part of endoplasmic reticulum membrane
